N4-(beta-N-acetylglucosaminyl)-L-asparaginase activity
Xenopus laevis, Gene Ontology annotations

Catalysis of the reaction: N(4)-(beta-N-acetyl-D-glucosaminyl)-L-asparagine + H2O = N-acetyl-beta-D-glucosaminylamine + L-aspartate + H+.

Identifier: GO:0003948
Parent terms: is a hydrolase activity, acting on carbon-nitrogen (but not peptide) bonds, in linear amides
Aspect: molecular function
Evidence codes: IEA electronic annotation

Genes annotated directly (1):
- aga.L (aspartylglucosaminidase L homeolog): enables, IEA
